Organism: Xenopus tropicalis
Source: Alliance of Genome Resources disease annotations
Evidence codes: IEA electronic annotation

Associated genes (1):
- brwd3 (bromodomain and WD repeat domain containing 3): implicated via orthology, IEA based on BRWD3 (Hsa)

Disease: non-syndromic X-linked intellectual disability 93
A non-syndromic X-linked intellectual disability characterized by mild to moderate intellectual disability and macrocephaly that has material basis in hemizygous mutation in the BRWD3 gene on chromosome Xq21.1.
Identifier: DOID:0112045
Synonyms: BRWD3-related condition; BRWD3-related disorder; INTELLECTUAL DISABILITY, X-LINKED 93; MRX93; XLID93; X-linked intellectual developmental disorder 93
Parent terms: is a non-syndromic X-linked intellectual disability; is a X-linked recessive disease; is a Macrocephaly
